GO term: acrosomal vesicle exocytosis
Species: Mus musculus
Database: Gene Ontology annotations
Description: The calcium ion regulated exocytosis which results in fusion of the acrosomal vesicle with the plasma membrane of the sperm as part of the acrosome reaction.
Identifier: GO:0060478
Synonyms: acrosome exocytosis
Parent terms: is a calcium-ion regulated exocytosis; part of acrosome reaction
Aspect: biological process
Evidence codes: IBA biological aspect of ancestor; IEA electronic annotation; IMP mutant phenotype; ISO sequence orthology

Genes annotated directly (5):
- Rab3a (RAB3A, member RAS oncogene family): involved in, IBA; IEA; ISO
- Unc13b (unc-13 homolog B): involved in, ISO
- Eqtn (equatorin, sperm acrosome associated): acts upstream of or within, IMP (occurs in sperm) PMID:19285662 | involved in, IEA; IBA
- Syt6 (synaptotagmin VI): involved in, ISO
- Rims1 (regulating synaptic membrane exocytosis 1): involved in, ISO
